# septum digestion after cytokinesis

Organism: Nakaseomyces glabratus CBS 138
Source: Gene Ontology annotations
Aspect: biological process
Evidence codes: IEA electronic annotation

The process of physically separating the septal cell wall material by enzymatic digestion, that occurs after daughter cells are separated by cytokinesis.

Genes annotated directly (2):
- CAGL0C04719g: acts upstream of or within, IEA
- CAGL0K12452g: acts upstream of or within, IEA

Identifier: GO:0000920
Synonyms: cell separation following cytokinesis
Parent terms: is a cellular process; part of cell division
